Gene set: ATP6V1C2
Species: Homo sapiens
Database: Enrichr library BioPlex 2017
Set type: proteins that physically interact with the named protein or belong to its complex
Resource: http://bioplex.hms.harvard.edu/

Genes (18):
ATP6V1G1, DMXL1, ZC3HC1, STK24, ATP6V1C1, ATP6V1D, ATP6V1B2, CKM, WASF1, ATP6V1A, POTEF, ATP6V1G2, ATP6V1E2, ATP6V1E1, ATP6V1B1, ATP6V1F, PDCD10, SYT5
